Organism: Homo sapiens
Source: Enrichr library Rummagene transcription factors
Set type: gene sets mined from supplementary tables of open-access papers
Resource: https://rummagene.com/

Genes (32):
- MAP3K10 (mitogen-activated protein kinase kinase kinase 10)
- NOBOX (NOBOX oogenesis homeobox)
- ACSM3 (acyl-CoA synthetase medium chain family member 3)
- TZMP1 (transition zone microprotein 1)
- CHST5 (carbohydrate sulfotransferase 5)
- MRPL51 (mitochondrial ribosomal protein L51)
- FGF9 (fibroblast growth factor 9)
- ZG16 (zymogen granule protein 16)
- CHST6 (carbohydrate sulfotransferase 6)
- GTPBP4 (GTP binding protein 4)
- ASPRV1 (aspartic peptidase retroviral like 1)
- CRYBB1 (crystallin beta B1)
- POLR3C (RNA polymerase III subunit C)
- GPC1 (glypican 1)
- ADORA2B (adenosine A2b receptor)
- SYNPO2L (synaptopodin 2 like)
- DOCK3 (dedicator of cytokinesis 3)
- METTL6 (methyltransferase 6, tRNA N3-cytidine)
- SPECC1 (sperm antigen with calponin homology and coiled-coil domains 1)
- SOD3 (superoxide dismutase 3)
- MEX3D (mex-3 RNA binding family member D)
- ATP6V1G2 (ATPase H+ transporting V1 subunit G2)
- LYPD5 (LY6/PLAUR domain containing 5)
- OR5P2 (olfactory receptor family 5 subfamily P member 2)
- PIGQ (phosphatidylinositol glycan anchor biosynthesis class Q)
- CFAP210 (cilia and flagella associated protein 210)
- MFSD1 (major facilitator superfamily domain containing 1)
- GLS (glutaminase)
- FADD (Fas associated via death domain)
- SLC9A8 (solute carrier family 9 member A8)
- HEATR5A (HEAT repeat containing 5A)
- DHX32 (DEAH-box helicase 32 (putative))

Gene list: PMC10243915-uxad037 Suppl Supplementary Table S1B-Table s3b.pdf-305-HOXA11-AS HOXA11
Study: PMC10243915
